mmu-let-7g-3p
Mus musculus, DIANA-TarBase v9

Targets supported by HITS-CLIP (3):
Cemip Pip4k2b Rab2a

Targets supported by qCLASH (4):
- Ankrd17 (ankyrin repeat domain 17)
- Cct6a (chaperonin containing TCP1 subunit 6A)
- Exosc10 (exosome component 10)
- Gsk3b (glycogen synthase kinase 3 beta)
